Herpes simplex virus DNA polymerase UL30 (HSV UL30)
Therapeutic Target Database, successful target

Gene: HSV UL30
Synonyms: HSV DNA polymerase catalytic subunit
Class: DNA polymerase type-B
Function: Replicates viral genomic DNA. The replication complex is composed of six viral proteins: the DNA polymerase, processivity factor, primase, primase-associated factor, helicase, and ssDNA-binding protein. Additionally, the polymerase contains an intrinsic ribonuclease H (RNase H) activity that specifically degrades RNA/DNA heteroduplexes or duplex DNA substrates in the 5' to 3' direction. Therefore, it can catalyze the excision of the RNA primers that initiate the synthesis of Okazaki fragments at a replication fork during viral DNA replication.

Drugs by highest clinical status
Approved: Cidofovir (modulator); Valaciclovir (inhibitor); Ganciclovir (inhibitor); Valacyclovir Hydrochloride (modulator); Valganciclovir (inhibitor); Cytarabine (inhibitor); Foscavir (inhibitor); Famciclovir (inhibitor); Penciclovir (inhibitor); Aciclovir (modulator)
Phase 3: Netivudine (modulator)
Phase 2: Fialuridine (modulator); Valomaciclovir stearate (modulator); URSOLIC ACID (inhibitor)
Phase 1/2: GS-9219 (inhibitor)
Phase 1: BETULINIC ACID (inhibitor); ROCICLOVIR (modulator); Guanosine (inhibitor)
Discontinued in Phase 2: Tomeglovir (inhibitor)
Discontinued in Phase 1: Aphidicolin (inhibitor); CHPMPC (modulator)
Preclinical: IDX136 (inhibitor)
Terminated: GR-95168 (modulator); Amitivir (modulator)
Investigative: Alpha,beta-methylene-dATP (inhibitor); PMEA (inhibitor); 3beta-hydroxyrus-18,20(30)-dien-28-oic acid (inhibitor); 3alpha-O-trans-p-coumaroyl-7-labden-15-oic acid (inhibitor); 6-(4-Chloro-phenylamino)-1H-pyrimidine-2,4-dione (inhibitor); PENICILLIOL A (inhibitor); Alpha,beta-methylene-dTTP (inhibitor); (24E)-3beta-hydroxy-7,24-euphadien-26-oic acid (inhibitor); TALAROFLAVONE (inhibitor); 3-cis-p-coumaroyl maslinic acid (inhibitor); Gallic acid 5,6-dihydroxy-3-carboxyphenylester (inhibitor); (+)-Myristinin A (inhibitor); 5-propenyl-arabinofuranosyluracil 5'-triphosphate (inhibitor); 6-(4-Bromo-phenylamino)-1H-pyrimidine-2,4-dione (inhibitor); DdCTP SODIUM (inhibitor); Mahureone D (inhibitor); 5-propenyl-2'-deoxyuridine triphosphate (inhibitor); Alpha,beta-methylene-dCTP (inhibitor); 3-Oximo-olean-12-en-29-oic acid (inhibitor); Alpha,beta-methylene-dGTP (inhibitor); 3beta-hydroxyrus-12,19(29)-dien-28-oic acid (inhibitor); (+)-Myristinin D (inhibitor); 3-trans-p-coumaroyl maslinic acid (inhibitor); 6-(3-Ethyl-phenylamino)-1H-pyrimidine-2,4-dione (inhibitor); OLEANOLIC_ACID (inhibitor); 2'-deoxythymidine triphosphate (inhibitor); Guanosine-5'-Monophosphate (inhibitor)
